Transcription factor: PHO23 (Pho23p)
Species: Saccharomyces cerevisiae
Database: TFLink, small- and large-scale evidence

Targets (12):
ATG1, ATG14, ATG19, ATG26, ATG29, ATG33, ATG34, ATG36, ATG4, ATG7, ATG8, ATG9
